Organism: Gallus gallus
Source: Gene Ontology annotations
Aspect: molecular function
Evidence codes: IBA biological aspect of ancestor; IDA direct assay; IEA electronic annotation; ISS sequence or structural similarity; NAS non-traceable author statement

Genes annotated directly (2):
- ACE2 (angiotensin I converting enzyme 2): enables, IEA
- ACE (angiotensin I converting enzyme): enables, IDA PMID:15367438; NAS PMID:7811282; IEA; IBA; 1 more

GO term: peptidyl-dipeptidase activity
Catalysis of the release of C-terminal dipeptides from a polypeptide chain.
Identifier: GO:0008241
Parent terms: is a exopeptidase activity
